Organism: Macaca mulatta
Source: Gene Ontology annotations
Aspect: cellular component
Evidence codes: IBA biological aspect of ancestor; IEA electronic annotation

Genes annotated directly (5):
- NALCN: part of, IEA
- NALF1 (NALCN channel auxiliary factor 1): part of, IEA
- CACNA1I: part of, IBA
- CACNA1G: part of, IBA
- CACNA1H: part of, IBA

Genes annotated directly: part of, IEA; IBA (7):
SCN1B, SCN2A, SCN3A, SCN3B, SCN4A, SCN8A, SCN9A

Genes annotated directly: part of, IBA; IEA (6):
SCN10A SCN11A SCN1A SCN2B SCN4B SCN5A

GO term: voltage-gated sodium channel complex
A sodium channel in a cell membrane whose opening is governed by the membrane potential.
Identifier: GO:0001518
Synonyms: voltage gated sodium channel complex; voltage-dependent sodium channel complex; voltage-sensitive sodium channel complex
Parent terms: is a sodium channel complex; is a plasma membrane protein complex
